Organism: Homo sapiens
Source: Harmonizome dataset CTD Gene-Disease Associations
Set type: disease
Association: gene-disease associations by manual literature curation
Measurement: association by literature curation

Genes (221):
ARHGAP9, NOS3, PON1, CASP3, FOS, BAX, MAPK1, TNF, NOS2, CALCA, MAPK3, VEGFA, IL1B, BCL2, IL6, NPPA, SOD2, CAT, REN, FAS, EDN1, RELA, AKT1, PARP1, NFKBIA,
TGFB1, AGT, PTGS2, EGFR, FASLG, CASP9, CYP3A4, EGR1, CTNNB1, BCL2L1, DDIT3, IL10, HSPA5, BDNF, HMOX1, STAT3, TAC1, MAPK8, INS, CXCL8, CASP8, NFKB1, PRKCD, NPPB, ABCB1,
CDK2, JUN, NGF, CCL2, RB1, MMP9, CREB1, POMC, GSK3B, SOD1, MPO, GFAP, CDKN1B, ICAM1, PRKCE, CCL3, ADRB2, MMP2, IL4, ADRB1, CCND1, CYP2D6, ABCB11, MAP2K1, CYP2C9,
VIM, MYC, LEP, TH, GAST, BID, COL1A1, VCAM1, MAPK14, TNFRSF1A, CFLAR, JUNB, CYP1A2, IL2, CDKN1A, TP53, FGF2, SLC22A2, GSTP1, SPP1, DUSP1, BIRC5, HTR1B, IFNG, CYCS,
CSF2, MTOR, PCNA, SERPINE1, HIF1A, CRH, IL5, BAD, SLC22A3, CLU, IL1RN, BAK1, EIF4EBP1, TIMP1, CYP1A1, CASP7, ALDH1A1, F3, GCG, ADORA2A, KLF4, ATF4, NR3C1, CDH1, CXCL10,
SLC22A1, ABCC2, MBP, EGF, TNFRSF10B, CASP1, DRD2, AVP, NOS1, IL12B, FN1, RPS6, CASP2, PRKCA, FKBP1B, PENK, FSHB, NR1I2, ITGB1, APAF1, MYL9, IGF1, GAL, MMP1, TACR1,
CYP2E1, H2AX, G6PD, BDKRB2, CCND3, E2F3, NPY, PHGDH, CAMK2A, MAOA, IKBKB, CXCR4, CDK4, XBP1, PDE4B, CD44, IGF1R, PRL, RPS6KB1, EIF2AK3, PRLR, OXT, IL1A, TYMS, SLC22A8,
UGT1A1, VIP, DBH, CYP2C8, HOMER1, BIRC3, CDK1, SELP, SRC, NFE2L2, ATP2A2, CCN2, PKM, EPO, GDF15, PTK2, GJA1, TGFA, XDH, BCL2L11, BIRC2, SLC6A3, MCL1, IRS1, COCH,
STAR, ADRB3, COL3A1, AKT2, CYP1B1, EDNRB, SLC22A7, PLCG1, TGFB2, CCNB1, DRD1, CD274, GDNF, HSPB1, NCF1, CNR1, NUPR1, ERN1, CCND2, E2F1, IL12A

Set: Coronary Vasospasm
Link: http://ctdbase.org/detail.go?type=disease&acc=MESH:D003329
